regulation of myeloid leukocyte differentiation
Danio rerio, FishEnrichr library Phenotype GeneRIF Predicted zscore

Set type: genes predicted for the term from their co-expression with genes already linked to it

Genes (83):
- capzb (capping actin protein of muscle Z-line subunit beta)
- flt4 (fms related receptor tyrosine kinase 4)
- vdac2 (voltage-dependent anion channel 2)
- scinlb (scinderin like b)
- cd164 (CD164 molecule, sialomucin)
- gpr84 (G protein-coupled receptor 84)
- anxa4 (annexin A4)
- ak2 (adenylate kinase 2)
- rap1b (RAP1B, member of RAS oncogene family)
- msna (moesin a)
- tgfb1b (transforming growth factor, beta 1b)
- pmm2 (phosphomannomutase 2)
- ifi30a (IFI30 lysosomal thiol reductase a)
- spi1b (Spi-1 proto-oncogene b)
- iars1 (isoleucyl-tRNA synthetase 1)
- id3 (inhibitor of DNA binding 3)
- rpl3 (ribosomal protein L3)
- caspa (caspase a)
- sox18 (SRY-box transcription factor 18)
- ponzr1 (plac8 onzin related protein 1)
- cnn2 (calponin 2)
- arf1 (ARF GTPase 1)
- cbfb (core-binding factor subunit beta)
- mfng (MFNG O-fucosylpeptide 3-beta-N-acetylglucosaminyltransferase)
- aqp1a.1 (aquaporin 1 (Colton blood group) a, tandem duplicate 1)
- zfpm1 (zinc finger protein, FOG family member 1)
- rpl22l1 (ribosomal protein L22-like 1)
- hmox1a (heme oxygenase 1a)
- erg (ETS transcription factor ERG)
- cebpa (CCAAT enhancer binding protein alpha)
- rac2 (Rac family small GTPase 2)
- aldh8a1 (aldehyde dehydrogenase 8 family, member A1)
- tnfrsf1a (tumor necrosis factor receptor superfamily, member 1a)
- npsn (nephrosin)
- fli1 (Fli-1 proto-oncogene, ETS transcription factor)
- rpl22 (ribosomal protein L22)
- gadd45aa (growth arrest and DNA damage inducible alpha a)
- tmem88a (transmembrane protein 88 a)
- lpp (LIM domain containing preferred translocation partner in lipoma)
- vegfc (vascular endothelial growth factor c)
- selp (selectin P)
- cnp (2',3'-cyclic nucleotide 3' phosphodiesterase)
- tpm3 (tropomyosin 3)
- egfl7 (EGF like domain multiple 7)
- fzd2 (frizzled class receptor 2)
- rab1ab (RAB1A, member RAS oncogene family b)
- snx5 (sorting nexin 5)
- pak2a (p21 protein (Cdc42/Rac)-activated kinase 2a)
- myh11a (myosin, heavy chain 11a, smooth muscle)
- lmo2 (LIM domain only 2 (rhombotin-like 1))
- fhl1b (four and a half LIM domains 1b)
- zeb2a (zinc finger E-box binding homeobox 2a)
- blvrb (biliverdin reductase B)
- tal1 (T-cell acute lymphocytic leukemia 1)
- ilk (integrin linked kinase)
- tmsb4x (thymosin beta 4 X-linked)
- rpl5a (ribosomal protein L5a)
- enpp1 (ectonucleotide pyrophosphatase/phosphodiesterase 1)
- lyn (LYN proto-oncogene, Src family tyrosine kinase)
- naca (nascent polypeptide associated complex subunit alpha)
- mmp25b (matrix metallopeptidase 25b)
- fam53b (family with sequence similarity 53 member B)
- ahr2 (aryl hydrocarbon receptor 2)
- wasb (WASP actin nucleation promoting factor b)
- hoxb4a (homeobox B4a)
- mpx (myeloid-specific peroxidase)
- fli1rs (Fli-1 proto-oncogene, ETS transcription factor-related sequence)
- pitpnaa (phosphatidylinositol transfer protein, alpha a)
- stab2 (stabilin 2)
- rps19 (ribosomal protein S19)
- cxcr4b (C-X-C motif chemokine receptor 4b)
- myb (MYB proto-oncogene, transcription factor)
- cebp1 (CCAAT/enhancer binding protein (C/EBP) 1)
- ctsk (cathepsin K)
- tspan36 (tetraspanin 36)
- gfi1b (growth factor independent 1B transcriptional repressor)
- dhrs9 (dehydrogenase/reductase 9)
- cap1 (cyclase associated actin cytoskeleton regulatory protein 1)
- entpd1 (ectonucleoside triphosphate diphosphohydrolase 1)
- jak2a (Janus kinase 2a)
- nme2b.1 (NME/NM23 nucleoside diphosphate kinase 2b, tandem duplicate 1)
- rpl36 (ribosomal protein L36)
- arl6ip1 (ARL6 interacting reticulophagy regulator 1)
